Glutamate decarboxylase deficiency
Homo sapiens, Enrichr library Rare Diseases AutoRIF ARCHS4 Predictions

Set type: genes associated with a disease
Resource: https://amp.pharm.mssm.edu/geneshot/

Genes (200):
ABR, ADAM11, ADCY1, ADGRB2, AGAP2, AK5, ANK2, APBA1, APBB1, APLP1, ARNT2, ASPNAT, ATP1A3, ATP2B2, ATP2B3, ATP6V0A1, ATP9A, B3GAT1, BRSK1, BRSK2, BSN, C14orf132, CA11, CABP1, CADM2,
CADM3, CALM1, CALM3, CAMK2A, CAMK2B, CAMK2N1, CAMKK2, CASKIN1, CDK5R1, CDK5R2, CELF3, CEND1, CHD5, CHN1, CHRM1, CLCN4, CLIP3, CLSTN3, CPLX1, CPLX2, CPNE6, DIRAS1, DIRAS2, DLG2, DLG4,
DLGAP1, DNAJB2, DNAJC6, DNM1, DOCK3, ENC1, ENO2, EPB41L1, FAIM2, FAM131B, FAM163B, FAM168A, FBXL16, GABBR1, GABRD, GABRG2, GAS7, GDI1, GNAO1, GRIN1, HCN2, HPCA, HPCAL4, IDS, IQSEC3,
JPH3, KCNA2, KCNC1, KCNH3, KCNJ4, KCNJ9, KCNQ2, KCNT1, KIAA0513, KIF1A, KIF1B, KIF3C, KIF5A, KLC1, KNDC1, LGI3, LMTK3, LYNX1, MAP1A, MAP2, MAPK8IP1, MAPK8IP2, MAPRE3, MAPT, MTURN,
NAPB, NCAM1, NCDN, NCS1, NDFIP1, NDRG2, NDRG4, NFASC, NGEF, NMNAT2, NPTXR, NRGN, NRXN2, NSG2, NYAP1, OLFM1, PACSIN1, PCSK1N, PDZD4, PHF24, PHYHIP, PIANP, PNMA2, PNMA8B, PPFIA3,
PPP2R2C, PPP2R5B, PREPL, PRKAR1B, PRKCZ, PRRT2, PSD, PTPN5, RAB3A, RAB6B, RAP1GAP, RAPGEF4, RASGRF1, RBFOX1, RIMS3, RP5-1187M17.10, RPH3A, RTN1, RTN3, RUNDC3A, SCAMP5, SCD5, SCN1B, SCN2A, SCN2B,
SEPTIN3, SEPTIN4, SEPTIN5, SERINC1, SEZ6L2, SLC12A5, SLC17A7, SLC1A2, SLC22A17, SLC6A1, SLC6A17, SLC6A7, SLC8A2, SNAP25, SNAP91, SNCB, SNPH, SPTAN1, SPTBN4, SRCIN1, STMN3, STX1A, STX1B, STXBP1, SULT4A1,
SV2A, SV2B, SYN1, SYN2, SYNGR1, SYP, SYT1, SYT11, SYT7, TEF, THRA, TMEM130, TMEM151B, TMEM59L, TMOD2, TOLLIP, TPPP, TSPAN7, TUBB4A, UNC13A, UNC5A, VAMP2, VSNL1, YWHAG, YWHAH
